Organism: Homo sapiens
Source: Enrichr library HuBMAP ASCTplusB augmented 2022
Set type: marker genes of a cell type
Resource: https://hubmapconsortium.github.io/ccf-asct-reporter/

Genes (100):
- SCNN1B (sodium channel epithelial 1 subunit beta)
- ENPP6 (ectonucleotide pyrophosphatase/phosphodiesterase 6)
- RP11-397G17.1
- KNG1 (kininogen 1)
- SLC22A2 (solute carrier family 22 member 2)
- SLC13A2 (solute carrier family 13 member 2)
- GLYAT (glycine-N-acyltransferase)
- MUC15 (mucin 15, cell surface associated)
- CH507-152C13.3
- HAO2 (hydroxyacid oxidase 2)
- FXYD4 (FXYD domain containing ion transport regulator 4)
- RERGL (RERG like)
- FMO2 (flavin containing dimethylaniline monoxygenase 2)
- AGXT2 (alanine--glyoxylate aminotransferase 2)
- CLCNKA (chloride voltage-gated channel Ka)
- KCNJ10 (potassium inwardly rectifying channel subfamily J member 10)
- AQP2 (aquaporin 2)
- ERP27 (endoplasmic reticulum protein 27)
- AOC1 (amine oxidase copper containing 1)
- PTGER3 (prostaglandin E receptor 3)
- ALDOB (aldolase, fructose-bisphosphate B)
- FABP1 (fatty acid binding protein 1)
- ELF5 (E74 like ETS transcription factor 5)
- CLDN10 (claudin 10)
- TMEM174 (transmembrane protein 174)
- SLC22A12 (solute carrier family 22 member 12)
- LRRC19 (leucine rich repeat containing 19)
- GGT6 (gamma-glutamyltransferase 6)
- BSND (barttin CLCNK type accessory subunit beta)
- FAM3B (FAM3 metabolism regulating signaling molecule B)
- DAO (D-amino acid oxidase)
- PIGR (polymeric immunoglobulin receptor)
- FBP1 (fructose-bisphosphatase 1)
- CWH43 (cell wall biogenesis 43 C-terminal homolog)
- ALDH1L1 (aldehyde dehydrogenase 1 family member L1)
- FUT6 (fucosyltransferase 6)
- F11 (coagulation factor XI)
- PIK3C2G (phosphatidylinositol-4-phosphate 3-kinase catalytic subunit type 2 gamma)
- TMEM72 (transmembrane protein 72)
- SLC22A8 (solute carrier family 22 member 8)
- SLC6A19 (solute carrier family 6 member 19)
- PAH (phenylalanine hydroxylase)
- TMPRSS2 (transmembrane serine protease 2)
- SLC28A1 (solute carrier family 28 member 1)
- G6PC1 (glucose-6-phosphatase catalytic subunit 1)
- RHCG (Rh family C glycoprotein)
- ATP6V1G3 (ATPase H+ transporting V1 subunit G3)
- DNASE1L3 (deoxyribonuclease 1L3)
- SLC13A1 (solute carrier family 13 member 1)
- UPP2 (uridine phosphorylase 2)
- SERPINA5 (serpin family A member 5)
- ACSM2B (acyl-CoA synthetase medium chain family member 2B)
- CYP4A11 (cytochrome P450 family 4 subfamily A member 11)
- FOXI1 (forkhead box I1)
- ATP6V0D2 (ATPase H+ transporting V0 subunit d2)
- DEFB1 (defensin beta 1)
- UMOD (uromodulin)
- TMEM176A (transmembrane protein 176A)
- SERPINA4 (serpin family A member 4)
- FGL2 (fibrinogen like 2)
- SLC52A3 (solute carrier family 52 member 3)
- GSTA2 (glutathione S-transferase alpha 2)
- SLC12A1 (solute carrier family 12 member 1)
- HMGCS2 (3-hydroxy-3-methylglutaryl-CoA synthase 2)
- ADH1C (alcohol dehydrogenase 1C (class I), gamma polypeptide)
- PCK1 (phosphoenolpyruvate carboxykinase 1)
- BHMT (betaine--homocysteine S-methyltransferase)
- STAP1 (signal transducing adaptor family member 1)
- SCNN1G (sodium channel epithelial 1 subunit gamma)
- AFM (afamin)
- TRPM3 (transient receptor potential cation channel subfamily M member 3)
- TMEM52B (transmembrane protein 52B)
- CLDN8 (claudin 8)
- CALB1 (calbindin 1)
- NAT8 (N-acetyltransferase 8 (putative))
- GLOD5 (glyoxalase domain containing 5)
- NR0B2 (nuclear receptor subfamily 0 group B member 2)
- SLC22A6 (solute carrier family 22 member 6)
- RAMP3 (receptor activity modifying protein 3)
- KCNJ1 (potassium inwardly rectifying channel subfamily J member 1)
- RP11-690G19.4
- ATP6V0A4 (ATPase H+ transporting V0 subunit a4)
- ALDH8A1 (aldehyde dehydrogenase 8 family member A1)
- RNF186 (ring finger protein 186)
- TMEM213 (transmembrane protein 213)
- CTXN3 (cortexin 3)
- AZGP1 (alpha-2-glycoprotein 1, zinc-binding)
- SLC22A7 (solute carrier family 22 member 7)
- RHBG (Rh family B glycoprotein)
- HEPACAM2 (HEPACAM family member 2)
- PLG (plasminogen)
- HNF4A (hepatocyte nuclear factor 4 alpha)
- GBA3 (glucosylceramidase beta 3 (gene/pseudogene))
- CLCNKB (chloride voltage-gated channel Kb)
- TM4SF5 (transmembrane 4 L six family member 5)
- SLC7A9 (solute carrier family 7 member 9)
- CUBN (cubilin)
- SLC60A1 (solute carrier family 60 member 1)
- SLC47A2 (solute carrier family 47 member 2)
- ACSM2A (acyl-CoA synthetase medium chain family member 2A)

Set: Connecting Tubule Principal Cell - Kidney
